GO term: regulation of cellular hyperosmotic salinity response
Species: Homo sapiens
Database: Gene Ontology annotations
Description: Any process that modulates the frequency, rate or extent of cellular hyperosmotic salinity response.
Identifier: GO:1900069
Synonyms: regulation of cellular response to hyperosmotic salt stress
Parent terms: is a regulation of cellular response to osmotic stress; is a regulation of response to salt stress
Regulates: regulates cellular hyperosmotic salinity response
Aspect: biological process
Evidence codes: IMP mutant phenotype

Genes annotated directly (4):
- EFHD1 (EF-hand domain family member D1): involved in, IMP PMID:26975899
- LETM1 (leucine zipper and EF-hand containing transmembrane protein 1): involved in, IMP PMID:26975899
- MICU1 (mitochondrial calcium uptake 1): involved in, IMP PMID:26975899
- SLC25A23 (solute carrier family 25 member 23): involved in, IMP PMID:26975899
